Organism: Danio rerio
Source: Alliance of Genome Resources curated wild-type expression
Aspect: zebrafish anatomy

Genes expressed here (29):
- adipor1a (adiponectin receptor 1a): (Adult, RNA in situ) PMID:30843204
- adipor1b (adiponectin receptor 1b): (Adult, RNA in situ) PMID:30843204
- adipor2 (adiponectin receptor 2): (Adult, RNA in situ) PMID:30843204
- adra2a (adrenoceptor alpha 2A): (Adult, immunohistochemistry) PMID:18300261
- cadm2a (cell adhesion molecule 2a): (Adult, RNA in situ) PMID:18095341
- cadm2b (cell adhesion molecule 2b): (Adult, RNA in situ) PMID:18095341
- cadm3 (cell adhesion molecule 3): (Adult, RNA in situ) PMID:18095341
- cnr1 (cannabinoid receptor 1): (Adult, RNA in situ) PMID:16368195
- creb1a (cAMP responsive element binding protein 1a): (Adult, immunohistochemistry) PMID:17531969
- cxcl12a (C-X-C motif chemokine ligand 12a): (Adult, RNA in situ) PMID:21031556
- dre-mir-153a (microRNA 153a): (Larval:Day 5, RNA in situ) PMID:17711588
- gad1b (glutamate decarboxylase 1b): (Adult, RNA in situ) PMID:19673006
- gfap (glial fibrillary acidic protein): (Adult, immunohistochemistry) PMID:18300261
- grm8a (glutamate metabotropic receptor 8a): (Adult, RNA in situ) PMID:35769333
- grm8b (glutamate metabotropic receptor 8b): (Adult, RNA in situ) PMID:35769333
- htr1aa (5-hydroxytryptamine receptor 1A a): (Larval:Protruding-mouth, RNA in situ) PMID:18839395; (Adult, RNA in situ) PMID:18839395
- htr1ab (5-hydroxytryptamine receptor 1A b): (Adult, RNA in situ) PMID:18839395
- id2a (inhibitor of DNA binding 2a): (Adult, RNA in situ) PMID:26107416
- id3 (inhibitor of DNA binding 3): (Adult, RNA in situ) PMID:26107416
- id4 (inhibitor of DNA binding 4): (Adult, RNA in situ) PMID:26107416
- mir219.1: (Larval:Day 5, RNA in situ) PMID:17711588
- mir92b (microRNA 92b): (Larval:Day 5, RNA in situ) PMID:17711588
- nes (nestin): (Larval:Days 21-29, RNA in situ) PMID:17651502
- nos1 (nitric oxide synthase 1 (neuronal)): (Adult, RNA in situ) PMID:28951000
- rbfox1 (RNA binding fox-1 homolog 1): (Adult, RNA in situ) PMID:38374212
- rpe65b (retinoid isomerohydrolase RPE65 b): (Adult, immunohistochemistry) PMID:21235714
- slc6a4a (solute carrier family 6 member 4a): (Adult, RNA in situ) PMID:18839395; (Larval:Protruding-mouth, RNA in situ) PMID:18839395
- th (tyrosine hydroxylase): (Adult, immunohistochemistry) PMID:16368195
- zbtb18 (zinc finger and BTB domain containing 18): (Adult, RNA in situ) PMID:26107416

Structure: pretectal periventricular nucleus
Diencephalic nucleus that is part of the synencephalon and the pretectum and is located periventricularly. From Neuroanatomy of the Zebrafish Brain.
Identifier: ZFA:0000601
Synonyms: periventricular pretectum; pretectal periventricular nuclei
Parent terms: is a diencephalic nucleus; part of synencephalon; part of pretectum
